Organism: Homo sapiens
Source: DGIdb

Targets (5):
- POLI (DNA polymerase iota): DTC
- L3MBTL1 (L3MBTL histone methyl-lysine binding protein 1): DTC
- POLK (DNA polymerase kappa): DTC
- KDM4A (lysine demethylase 4A): DTC
- POLH (DNA polymerase eta): DTC

Compound: GALUTEOLIN
